Organism: Homo sapiens
Source: RegNetwork

Targets (15):
- ATXN7 (ataxin 7)
- BANF1 (barrier to autointegration nuclear assembly factor 1)
- BEST1 (bestrophin 1)
- CREBBP (CREB binding lysine acetyltransferase)
- EP300 (EP300 lysine acetyltransferase)
- IPO13 (importin 13)
- M1AP (meiosis 1 associated protein)
- MDFI (MyoD family inhibitor)
- NR2E3 (nuclear receptor subfamily 2 group E member 3)
- NRL (neural retina leucine zipper)
- PDC (phosducin)
- RAX2 (retina and anterior neural fold homeobox 2)
- RBP3 (retinol binding protein 3)
- RHO (rhodopsin)
- RS1 (retinoschisin 1)

Regulator: CRX (cone-rod homeobox)
